Organism: Mus musculus
Source: SMPDB, Enrichment Map gene sets
Note: members projected from human orthologs

Genes (21):
Acat1, Acyp1, Aldh2, Glo1, Me1, Pdha1, Hagh, Pdhb, Dlat, Grhpr, Ldha, Pklr, Akr1b1, Dld, Acaca, Pcx, Mdh1, Ldhd, Acot12, Pck1, Acss2

Pathway: Pyruvate Decarboxylase E1 Component Deficiency (PDHE1 Deficiency)
Identifier: SMP0000334
